GO Cellular Component Annotations 2023
Organism: Homo sapiens
Source: Harmonizome
curated annotations of genes with cellular components

PDLIM4 (recycling endosome lumen)
ABCA3, CTSH, LAMP3, NAPSA, SFTPB, SFTPC (alveolar lamellar body; A specialized secretory organelle found in type II pneumocytes and involved in the synthesis, secretion, and reutilization of pulmonary surfactant. (Gene Ontology, GO_0097208))
DENND4C, MYO5A, RAB10, RAB13, RAB4B, SLC2A4 (insulin-responsive compartment; A small membrane-bounded vesicle that releases its contents by exocytosis in response to insulin stimulation; the contents are enriched in GLUT4, IRAP and VAMP2. (Gene Ontology, GO_0032593))
SUCLA2, SUCLG1, SUCLG2 (succinate-CoA ligase complex; A heterodimeric enzyme complex, usually composed of an alpha and beta chain. Functions in the TCA cycle, hydrolyzing succinyl-CoA into succinate and CoA, thereby forming ATP or GTP. (Gene Ontology, GO_0042709))
PARD3, PARD6A, PARD6B, PARD6G, PRKCI, PRKCZ (PAR polarity complex)
E2F1, E2F2, RB1, TFDP1 (Rb-E2F complex; A multiprotein complex containing a heterodimeric E2F transcription factor and a Retinoblastoma (Rb) family member. This complex is capable of repressing transcription of E2F-regulated genes in order to regulate cell cycle progression. (Gene Ontology, GO_0035189))
ARFGEF2, NLGN2, NLGN3, NLGN4X, NLGN4Y, SLC4A8 (symmetric synapse; A type of synapse occurring primarily on dendrite shafts and neuronal cell bodies. Symmetric synapses involve axons containing clusters of predominantly flattened or elongated vesicles and do not contain a prominent postsynaptic density. (Gene Ontology, GO_0032280))
SNX5 (macropinocytic cup; A cell projection that forms at the site of macropinocytosis, a form of endocytosis that results in the uptake of relatively large amounts of extracellular fluid. The macropinocytic cup membrane selectively excludes certain proteins, such as H36 or PM4C4 in Dictyostelium, and the underlying cytoskeleton is enriched in F-actin and coronin. (Gene Ontology, GO_0070685))
KLC2 (kinesin I complex; A complex of two kinesin heavy chains and two kinesin light chains. (Gene Ontology, GO_0016938))
PRPF39, SNRPD1, SNRPD3, U2AF2 (commitment complex; A spliceosomal complex that is formed by association of the U1 snRNP with the 5' splice site of an unspliced intron in an RNA transcript. (Gene Ontology, GO_0000243))
IL13RA1 (interleukin-13 receptor complex; A protein complex that binds interleukin-13; consists of two chains, interleukin-13 receptor alpha1 chain and interleukin-4 receptor alpha chain. (Gene Ontology, GO_0005898))
IGHM, JCHAIN (hexameric IgM immunoglobulin complex; A circulating form of IgM consisting of a hexamer of IgM core units with a single J chain polypeptide. (Gene Ontology, GO_0071757))
MTDH, STARD10 (intercellular canaliculus; An extremely narrow tubular channel located between adjacent cells. An instance of this is the secretory canaliculi occurring between adjacent parietal cells in the gastric mucosa of vertebrates. (Gene Ontology, GO_0046581))
IGHM, IGKV3-20, JCHAIN (pentameric IgM immunoglobulin complex; A circulating form of IgM consisting of a pentamer of IgM core units with a single J chain polypeptide. (Gene Ontology, GO_0071756))
ARL6IP1, SEC61A1, SEC61A2, SEC61B, SSR4 (Sec61 translocon complex; A translocon complex that contains a core heterotrimer of conserved alpha, beta and gamma subunits, and may contain additional proteins (translocon-associated proteins or TRAPs); in budding yeast the core proteins are Sec61p, Sbh1p, and Sss1p. The Sec61 translocon complex functions in cotranslational and posttranslational translocation events. (Gene Ontology, GO_0005784))
TAS1R2, TAS1R3 (sweet taste receptor complex)
IQGAP1, MAGI2, NPHS1, NPHS2, PODXL (slit diaphragm; A specialized cell-cell junction found between the interdigitating foot processes of the glomerular epithelium (the podocytes) in the vertebrate kidney, which is adapted for facilitating glomerular filtration. (Gene Ontology, GO_0036057))
FSCN1, PROM2, SDC3 (microspike; A dynamic, actin-rich projection extending from the surface of a migrating animal cell. (Gene Ontology, GO_0044393))
MAU2, NIPBL (Scc2-Scc4 cohesin loading complex)
STT3B, TMEM258 (oligosaccharyltransferase I complex)
CTNNA3, NRAP (fascia adherens; A cell-cell adherens junction that contains the transmembrane protein N-cadherin, which interacts with identical molecules from neighboring cells to form a tight mechanical intercellular link; forms a large portion of the intercalated disc, the structure at which myofibrils terminate in cardiomyocytes. (Gene Ontology, GO_0005916))
PICK1, RAB5A (postsynaptic early endosome)
HLA-E, HLA-F (MHC class Ib protein complex; A transmembrane protein complex composed of a MHC class Ib alpha chain and, in most cases, an invariant beta2-microglobin chain, and with or without a bound peptide or lipid antigen. Class Ib here refers to non-classical class I molecules, such as those of the CD1 or HLA-E gene families. (Gene Ontology, GO_0032398))
NDUFAF5, NOA1, TAMM41 (extrinsic component of mitochondrial inner membrane; The component of mitochondrial inner membrane consisting of gene products and protein complexes that are loosely bound to one of its surfaces, but not integrated into the hydrophobic region. (Gene Ontology, GO_0031314))
H2AZ1, LRIF1, MACROH2A1, MACROH2A2, SMCHD1 (Barr body; A structure found in a female mammalian cell containing an unpaired X chromosome that has become densely heterochromatic, silenced and localized at the nuclear periphery. (Gene Ontology, GO_0001740))
EME1, EME2, MUS81 (Holliday junction resolvase complex; A protein complex that mediates the conversion of a Holliday junction into two separate duplex DNA molecules; the complex includes a single- or multisubunit helicase that catalyzes the extension of heteroduplex DNA by branch migration and a nuclease that resolves the junction by nucleolytic cleavage. (Gene Ontology, GO_0048476))
ST3GAL1 (Golgi medial cisterna membrane)
CALCR, RAMP3 (amylin receptor complex 3)
FKBP1A, RTN2, RYR1 (terminal cisterna; The portion of sarcoplasmic reticulum devoted to calcium ion storage and calcium ion release. (Gene Ontology, GO_0014802))
IFNL1, IFNLR1, IL10RB (interleukin-28 receptor complex; A protein complex that binds interleukin-28 and interleukin-29. Composed of two subunits, IL-28R alpha and IL-10R beta. (Gene Ontology, GO_0032002))
